Organism: Rattus norvegicus
Source: Gene Ontology annotations
Aspect: cellular component
Evidence codes: IDA direct assay; IEA electronic annotation; ISO sequence orthology

Genes annotated directly (4):
- Chchd1 (coiled-coil-helix-coiled-coil-helix domain containing 1): located in, IEA
- Dap3 (death associated protein 3): located in, IEA
- Mrpl40: located in, IDA PMID:9857009
- Mrpl47: located in, IEA

Genes annotated directly: located in, ISO (5):
Mrpl20 Mrpl28 Mrpl49 Mrpl51 Mtg2

Genes annotated directly: located in, IEA; ISO (5):
Mrpl48, Mrpl57, Mrpl13, Mrps15, Mtg1

Further genes annotated to more specific terms (64):
Gadd45gip1, LOC120100611, Mrpl10, Mrpl11, Mrpl12, Mrpl14, Mrpl15, Mrpl16, Mrpl17, Mrpl18, Mrpl19, Mrpl2, Mrpl21, Mrpl22, Mrpl23, Mrpl24, Mrpl27, Mrpl3, Mrpl30, Mrpl32, Mrpl33, Mrpl34, Mrpl35, Mrpl36, Mrpl37,
Mrpl38, Mrpl39, Mrpl4, Mrpl41, Mrpl41l1, Mrpl42, Mrpl42l1, Mrpl43, Mrpl44, Mrpl45, Mrpl46, Mrpl50, Mrpl52, Mrpl53, Mrpl54, Mrpl55, Mrpl58, Mrpl9, Mrps10, Mrps11, Mrps12, Mrps14, Mrps16, Mrps17, Mrps18a,
Mrps18b, Mrps18c, Mrps2, Mrps21, Mrps22, Mrps25, Mrps26, Mrps27, Mrps30, Mrps31, Mrps34, Mrps5, Mrps6, Mrps7

GO term: mitochondrial ribosome
A ribosome found in the mitochondrion of a eukaryotic cell; contains a characteristic set of proteins distinct from those of cytosolic ribosomes.
Identifier: GO:0005761
Parent terms: is a organellar ribosome; part of mitochondrial matrix
Child terms with annotated genes: mitochondrial large ribosomal subunit (54); mitochondrial small ribosomal subunit (24)
